Organism: Danio rerio
Source: Alliance of Genome Resources curated wild-type expression
Aspect: zebrafish anatomy

Genes expressed here (10):
- sparc (secreted protein, acidic, cysteine-rich (osteonectin)): (Juvenile:Days 45-89, RNA in situ) PMID:22019272
- gli1 (GLI family zinc finger 1): (Adult, RNA in situ) PMID:30375332; (Juvenile:Days 30-44, RNA in situ) PMID:30375332
- col1a1a (collagen, type I, alpha 1a): (Juvenile:Days 45-89, RNA in situ) PMID:22019272
- prrx1a (paired related homeobox 1a): (Adult, RNA in situ) PMID:30375332
- grem1a (gremlin 1a, DAN family BMP antagonist): (Juvenile:Days 30-44, RNA in situ) PMID:30375332; (Adult, RNA in situ) PMID:30375332
- cyp26b1 (cytochrome P450 family 26 subfamily B member 1): (Juvenile:Days 45-89, RNA in situ) PMID:22019272
- il11ra (interleukin 11 receptor subunit alpha): (Adult, RNA in situ) PMID:24498618
- col10a1a (collagen, type X, alpha 1a): (Juvenile:Days 45-89, RNA in situ) PMID:22019272
- tcf12 (transcription factor 12): (Juvenile:Days 45-89, RNA in situ) PMID:30375332
- twist1b (twist family bHLH transcription factor 1b): (Juvenile:Days 45-89, RNA in situ) PMID:30375332

Structure: frontal-parietal joint
Fibrous joint connecting the frontal bone to the parietal bone.  This joint remains patent in zebrafish throughout their lifetime.
Identifier: ZFA:0005608
Parent terms: is a fibrous joint; part of cranial vault
